# NLRP3 inflammasome complex (GO:0072559)

Organism: Homo sapiens
Source: miEAA, GO Annotations indirect mature

microRNAs (283):
hsa-miR-3926, hsa-miR-548l, hsa-miR-6891-3p, hsa-miR-6892-3p, hsa-miR-3920, hsa-miR-130b-5p, hsa-miR-421, hsa-miR-5187-3p, hsa-miR-1233-3p, hsa-miR-6086, hsa-miR-580-5p, hsa-miR-3663-5p, hsa-miR-548c-3p, hsa-miR-7159-5p, hsa-miR-6861-5p, hsa-miR-485-5p, hsa-miR-4753-5p, hsa-miR-651-5p, hsa-miR-6764-5p, hsa-miR-7977, hsa-miR-370-3p, hsa-miR-4668-5p, hsa-miR-224-3p, hsa-miR-181c-5p, hsa-miR-3922-5p,
hsa-miR-6765-5p, hsa-miR-19a-3p, hsa-miR-4465, hsa-miR-7157-5p, hsa-miR-548e-3p, hsa-miR-1827, hsa-miR-34a-5p, hsa-miR-1915-3p, hsa-miR-769-5p, hsa-let-7c-3p, hsa-miR-181d-5p, hsa-miR-4314, hsa-miR-193b-3p, hsa-miR-146a-3p, hsa-miR-3908, hsa-miR-3135b, hsa-miR-627-3p, hsa-miR-4262, hsa-miR-3679-5p, hsa-miR-3190-5p, hsa-miR-3115, hsa-miR-4272, hsa-miR-202-5p, hsa-miR-15b-5p, hsa-miR-6745,
hsa-miR-497-5p, hsa-miR-95-5p, hsa-miR-17-3p, hsa-miR-543, hsa-miR-587, hsa-miR-3165, hsa-miR-6892-5p, hsa-miR-150-3p, hsa-miR-548t-5p, hsa-miR-646, hsa-miR-4440, hsa-miR-4712-3p, hsa-miR-4430, hsa-miR-106a-3p, hsa-miR-203a-3p, hsa-miR-10a-5p, hsa-miR-1224-5p, hsa-miR-1257, hsa-miR-650, hsa-miR-4257, hsa-miR-1225-3p, hsa-miR-1185-5p, hsa-miR-99a-5p, hsa-miR-6807-5p, hsa-miR-32-5p,
hsa-miR-4999-3p, hsa-miR-363-5p, hsa-miR-10b-5p, hsa-miR-223-3p, hsa-miR-1468-3p, hsa-miR-8067, hsa-miR-6768-5p, hsa-miR-7154-3p, hsa-miR-5579-5p, hsa-let-7b-5p, hsa-miR-193b-5p, hsa-miR-3672, hsa-miR-4496, hsa-miR-3921, hsa-miR-4319, hsa-miR-6513-3p, hsa-miR-4689, hsa-miR-4695-5p, hsa-miR-363-3p, hsa-miR-4533, hsa-miR-5571-5p, hsa-miR-548p, hsa-miR-5585-5p, hsa-miR-6809-3p, hsa-miR-4524b-5p,
hsa-miR-431-5p, hsa-miR-596, hsa-miR-4524a-5p, hsa-miR-377-5p, hsa-miR-2467-3p, hsa-miR-548n, hsa-miR-593-3p, hsa-miR-4659a-3p, hsa-miR-103a-3p, hsa-miR-375-3p, hsa-miR-4659b-3p, hsa-miR-6776-3p, hsa-miR-665, hsa-miR-6749-3p, hsa-miR-4653-5p, hsa-miR-4469, hsa-miR-100-5p, hsa-miR-520f-5p, hsa-miR-505-3p, hsa-miR-124-3p, hsa-miR-215-5p, hsa-miR-8066, hsa-miR-194-5p, hsa-miR-6864-3p, hsa-miR-3915,
hsa-miR-3188, hsa-miR-2681-5p, hsa-miR-548aw, hsa-miR-192-5p, hsa-miR-6837-3p, hsa-miR-199b-5p, hsa-miR-877-3p, hsa-miR-4512, hsa-miR-4310, hsa-miR-125b-5p, hsa-miR-4672, hsa-miR-6508-5p, hsa-miR-548az-5p, hsa-miR-766-5p, hsa-miR-503-5p, hsa-miR-24-1-5p, hsa-miR-15a-5p, hsa-miR-6776-5p, hsa-miR-181b-5p, hsa-miR-302b-5p, hsa-miR-195-5p, hsa-miR-668-3p, hsa-miR-24-2-5p, hsa-miR-1910-3p, hsa-miR-8073,
hsa-miR-1304-5p, hsa-miR-7844-5p, hsa-miR-16-5p, hsa-miR-3163, hsa-miR-433-5p, hsa-miR-561-5p, hsa-miR-4304, hsa-miR-676-5p, hsa-miR-3612, hsa-miR-518a-5p, hsa-miR-3613-3p, hsa-miR-1277-5p, hsa-miR-6072, hsa-miR-342-3p, hsa-miR-548a-3p, hsa-miR-345-3p, hsa-miR-125a-5p, hsa-miR-483-3p, hsa-miR-6894-5p, hsa-miR-19b-3p, hsa-miR-2276-5p, hsa-miR-4725-5p, hsa-miR-337-3p, hsa-miR-3202, hsa-miR-455-5p,
hsa-miR-6858-5p, hsa-miR-765, hsa-miR-548s, hsa-miR-4325, hsa-miR-424-5p, hsa-miR-4793-5p, hsa-miR-4768-5p, hsa-miR-522-3p, hsa-miR-6511a-5p, hsa-miR-641, hsa-miR-301a-5p, hsa-miR-624-3p, hsa-miR-26b-5p, hsa-miR-367-3p, hsa-miR-4635, hsa-miR-1297, hsa-miR-302d-5p, hsa-miR-181a-5p, hsa-miR-6757-3p, hsa-miR-629-5p, hsa-miR-450b-5p, hsa-miR-92a-3p, hsa-miR-505-5p, hsa-miR-455-3p, hsa-miR-6732-3p,
hsa-miR-92b-3p, hsa-miR-410-3p, hsa-miR-575, hsa-miR-4468, hsa-miR-634, hsa-miR-548ar-3p, hsa-miR-17-5p, hsa-miR-6504-3p, hsa-miR-548at-5p, hsa-miR-6838-5p, hsa-miR-4282, hsa-miR-129-5p, hsa-miR-412-3p, hsa-miR-6516-5p, hsa-miR-1251-3p, hsa-miR-6895-3p, hsa-miR-4680-3p, hsa-miR-29a-5p, hsa-miR-661, hsa-miR-107, hsa-miR-653-3p, hsa-miR-4724-5p, hsa-miR-216b-3p, hsa-miR-6818-3p, hsa-miR-6833-3p,
hsa-miR-548f-3p, hsa-miR-5699-3p, hsa-miR-4684-5p, hsa-miR-545-3p, hsa-miR-2467-5p, hsa-miR-5011-3p, hsa-miR-4427, hsa-miR-190a-3p, hsa-miR-301b-5p, hsa-miR-555, hsa-miR-548az-3p, hsa-miR-4732-3p, hsa-miR-6884-5p, hsa-miR-1227-3p, hsa-miR-21-5p, hsa-miR-670-5p, hsa-miR-6499-3p, hsa-miR-558, hsa-miR-6079, hsa-miR-6858-3p, hsa-miR-3191-5p, hsa-miR-527, hsa-miR-629-3p, hsa-miR-4676-5p, hsa-miR-219a-1-3p,
hsa-miR-4797-5p, hsa-miR-3160-3p, hsa-miR-3652, hsa-miR-4487, hsa-miR-3617-5p, hsa-miR-30a-5p, hsa-miR-23b-3p, hsa-miR-7703, hsa-miR-25-3p, hsa-miR-1225-5p, hsa-miR-5582-3p, hsa-miR-339-5p, hsa-miR-6754-3p, hsa-miR-221-5p, hsa-miR-3605-5p, hsa-miR-4662a-5p, hsa-miR-6893-3p, hsa-miR-199a-5p, hsa-miR-4421, hsa-miR-642a-5p, hsa-miR-6515-3p, hsa-miR-26a-5p, hsa-miR-1236-3p, hsa-miR-4704-3p, hsa-miR-5680,
hsa-miR-492, hsa-miR-3975, hsa-miR-6875-3p, hsa-miR-4698, hsa-miR-383-3p, hsa-miR-4786-5p, hsa-miR-5011-5p, hsa-miR-4493
